# ZNF277 (zinc finger protein 277)

Organism: Homo sapiens
Source: ChEA3, GTEx co-expression library
Content: the 300 genes whose expression follows the factor's most closely across GTEx samples

Co-expressed genes (300):
EIF2A, ZCCHC7, EIF3M, EIF2S3, CCNG1, BLOC1S5, EIF3H, NOA1, NOPCHAP1, TIMM9, EIF3E, NMD3, MSH3, POLR1E, NOB1, VRK2, UBL7-DT, BFAR, ALG10B, ADPRM, TCEA1, RSL24D1, TMEM131L, TIFA, WARS2,
PRPF18, EIF3D, IGBP1, ZNF581, NSMCE2, SYF2, DPH5, SMNDC1, RPS17, MASTL, ZNF852, MRE11, THG1L, RAB9A, GDI2, RIPK2, RBMX2, EIF2D, FRG1, ELOA-AS1, HAUS2, UXT, ALG10, HAUS1, VPS26C,
MED30, NSA2, EXOSC1, SLX4IP, EIF4B, ZUP1, HSCB, PUS10, KTN1-AS1, TAOK2, RBIS, TMA16, TMX1, PI4K2B, TANK, DYM, SP100, NUP37, NKAP, PMPCB, ELF1, RPL21P28, PDCD2, SERPINE3, KCTD18,
ZNF654, SRP72, SEC24A, PIK3CD-AS2, UTP14A, RPL22L1, MMADHC, TEC, ZNF383, ZNF84, LRRC57, MOB1A, ERP44, RSL1D1, WDFY1, ZNF619, SPTY2D1, STAG2, TNFAIP8, RECQL, VAMP7, RPL39, C15orf40, MIS18BP1, ANP32B,
ZNF26, ABRAXAS1, RIC1, MED6, PDCD10, INSIG2, ZFAS1, NCOA3, KYAT3, B3GNT2, SLC71A3P, MTDH, RFC1, RPL23A, CCDC59, COPS2, SAAL1, EIF3F, GATC, BTF3, PSMA2, LNPEP, CYP20A1, SNAP23, SLC30A6,
ALG11, ZNF845, CDKAL1, DRAM2, NT5C3A, SLC10A7, EDEM1, PSMG2, NFKB1, C9orf85, SPOPL, ENTPD1-AS1, ZNF813, TRIM5, CD48, PYROXD1, SNRPE, ZNF669, RPS13, NPM1, POLR1H, PATL1, GTF2B, FBXO4, CCT8,
RPL12, PGGT1B, RAB3GAP2, ABCB8, TENT2, RBM7, HMGN4, FBXO22, MAPKAPK5-AS1, NPAT, ATP7A, MR1, TIPRL, CXorf38, RNF113A, ZFAND1, LSM12, GNL3L, RPL36AL, TAF1D, ZNF805, GTF2H2C, TTF2, GALK2, EML2-AS1,
ARMCX6, BCL2L12, N4BP2, DARS1, ABCB7, STYX, KLHL36, FAS, CHEK1, MCPH1, ZNF93, AP3S1, PMM2, MITD1, ANKRD33B, ZNF264, TATDN1, ANKRD13B, MPG, SERBP1, YME1L1, HELB, ARHGEF11, DENND4A, SF3B6,
POLH, LSM8, RBM27, KICS2, MGAT2, CYB5R5, UBE2D3, ZNF765, ZC3H7A, PHF5A, ZNF597, DDX50, LSM2, MAN2A1, VTI1A, ZBTB2, PNRC2, RPL13AP5, NUTM2B-AS1, LY75, APOOL, PMAIP1, CDC26, BACC1, SMG1P3,
CD40, SMG1P1, SLC7A6OS, UFL1, MTHFD2, PHB2, UTP23, IFIH1, CD58, ZNF670-ZNF695, PLEKHF2, DPH6, CDC73, CKS1B, RGS10, REL, EEF1B2, RSPRY1, GCSAM, ACTR3, RPL23P8, DDB2, CD70, SRSF10, TNPO3,
SRBD1, LINC00630, NRAS, BORA, INTS12, TMPPE, NEURL4, AP3M1, RPL22, STAT1, DEK, GAS5, SLAMF1, LSM6, RPS2, POLR1D, ZNF267, DNAJC1, GTF3C3, LCORL, TMEM69, HPS3, EIF3I, SLC16A1-AS1, TTC9C,
WASHC4, MT-ATP6, ATF6, P2RY10, ITGA4, PABPN1, TRIM38, ZNF322, C2orf76, RPA3, ZNF717, TBC1D22A, RPL14, MT-ND4L, RPLP0, TTC27, RAMAC, MANEA, PITPNB, DPM1, AIMP1, GCC2-AS1, OXA1L, ZNF529-AS1, SND1
